Organism: Mus musculus
Source: MSigDB 2026.2.Mm, Mammalian Phenotype Ontology

Members (6):
- Xirp1 (xin actin-binding repeat containing 1)
- Esr2 (estrogen receptor 2 (beta))
- Csrp2 (cysteine and glycine-rich protein 2)
- Lep (leptin)
- Lemd2 (LEM domain containing 2)
- Ier3 (immediate early response 3)

Gene list: MP_INCREASED_MYOCARDIAL_FIBER_DIAMETER
increase in the width of the cross-sectional distance along the short axis of the myocardial fiber
Exact source: MP:0015067
